Organism: Mus musculus
Source: Rat Genome Database Pathway Ontology annotations
Evidence codes: IMP mutant phenotype; ISO sequence orthology; TAS traceable author statement

Genes annotated directly (9):
- Agrp (agouti related neuropeptide): TAS PMID:15189116
- Cd40lg (CD40 ligand): IMP PMID:21817098
- Lepr (leptin receptor): ISO PMID:17229951
- Mc4r (melanocortin 4 receptor): ISO PMID:15189116
- Pcsk1 (proprotein convertase subtilisin/kexin type 1): ISO PMID:11874690; ISO PMID:15189116
- Pomc (pro-opiomelanocortin-alpha): ISO PMID:11874690; ISO PMID:15189116
- Prlh (prolactin releasing hormone): ISO PMID:15854142
- Prlhr (prolactin releasing hormone receptor): ISO PMID:15854142
- Sdc1 (syndecan 1): TAS PMID:15189116

Pathway: obesity pathway
Obesity, usually defined as 20% or more excess body weight, constitutes a major public health problem and an independent risk factor for a number of conditions such as hypertension and diabetes. Deregulation of energy homeostasis, of various metabolic and signaling pathways, genetic and environmental aspects, all can contribute to the development of an obese state.
Identifier: PW:0000540
Synonyms: obesity disease pathway
Parent terms: is a nutritional disorder pathway
